microRNA set: PPP1R16A
Species: Homo sapiens
Database: miEAA, miRTarBase mature

microRNAs (1):
hsa-miR-1-3p
